# progesterone receptor signaling pathway (GO:0050847)

Organism: Mus musculus
Source: miEAA, GO Annotations indirect mature

microRNAs (40):
mmu-miR-124-3p, mmu-miR-669m-3p, mmu-miR-106b-5p, mmu-miR-301b-3p, mmu-miR-30d-5p, mmu-miR-802-5p, mmu-miR-466n-3p, mmu-miR-297b-3p, mmu-miR-149-5p, mmu-miR-324-3p, mmu-miR-362-3p, mmu-miR-30a-5p, mmu-miR-30b-5p, mmu-miR-30c-5p, mmu-miR-466d-3p, mmu-miR-223-3p, mmu-miR-340-5p, mmu-miR-344f-5p, mmu-miR-26a-5p, mmu-miR-375-3p, mmu-miR-181a-5p, mmu-miR-467f, mmu-miR-377-3p, mmu-miR-329-3p, mmu-miR-7b-5p,
mmu-miR-467g, mmu-miR-9-5p, mmu-miR-136-5p, mmu-miR-466e-3p, mmu-miR-3065-5p, mmu-miR-466a-3p, mmu-miR-541-5p, mmu-miR-155-5p, mmu-miR-342-3p, mmu-miR-337-3p, mmu-miR-378a-3p, mmu-miR-384-5p, mmu-miR-24-3p, mmu-miR-30e-5p, mmu-miR-17-5p
